Organism: Mus musculus
Source: miEAA, GO Annotations indirect mature

microRNAs (6):
mmu-miR-15a-5p, mmu-miR-188-5p, mmu-miR-370-3p, mmu-miR-666-3p, mmu-miR-9-5p, mmu-miR-99b-5p

microRNA set: RNA polymerase III type 2 promoter sequence-specific DNA binding (GO:0001003)
